intermediate grey horn
Mus musculus, Alliance of Genome Resources curated wild-type expression

Identifier: EMAPA:18576
Parent terms: part of spinal cord mantle layer
Aspect: anatomical structure

Genes expressed here (41):
- Acot1 (acyl-CoA thioesterase 1): (TS23, RNA in situ) PMID:21267068
- Barhl1 (BarH like homeobox 1): (TS23, RNA in situ) PMID:21267068
- Barhl2 (BarH like homeobox 2): (TS23, RNA in situ) PMID:21267068
- Boc (BOC cell adhesion associated, oncogene regulated): (TS23, RNA in situ) PMID:21267068
- Chmp2b (charged multivesicular body protein 2B): (TS23, RNA in situ) PMID:21267068
- Cpt1a (carnitine palmitoyltransferase 1a, liver): (TS23, RNA in situ) PMID:21267068
- Csrp2 (cysteine and glycine-rich protein 2): (TS23, RNA in situ) PMID:21267068
- D130079A08Rik (RIKEN cDNA D130079A08 gene): (TS23, RNA in situ) PMID:21267068
- Egfr (epidermal growth factor receptor): (TS23, RNA in situ) PMID:21267068
- Epha4 (Eph receptor A4): (TS26, RNA in situ) PMID:11438928; (TS25, immunohistochemistry) PMID:14516691
- Fbxo32 (F-box protein 32): (TS23, RNA in situ) PMID:21267068
- Frzb (frizzled-related protein): (TS23, RNA in situ) PMID:21267068
- Gjd2 (gap junction protein, delta 2): (TS23, RNA in situ) PMID:21267068
- Gpm6b (glycoprotein m6b): (TS23, RNA in situ) PMID:21267068
- Gsta4 (glutathione S-transferase, alpha 4): (TS23, RNA in situ) PMID:21267068
- Hes5 (hes family bHLH transcription factor 5): (TS23, RNA in situ) PMID:21267068
- Hoxc9 (homeobox C9): (TS23, RNA in situ) PMID:1723949
- Irx3 (Iroquois related homeobox 3): (TS23, RNA in situ) PMID:21267068
- Jag1 (jagged 1): (TS23, RNA in situ) PMID:21267068
- Lmo3 (LIM domain only 3): (TS23, RNA in situ) PMID:21267068
- Mir181a-1 (microRNA 181a-1): (TS23, RNA in situ) PMID:21267068
- Mir181a-2 (microRNA 181a-2): (TS23, RNA in situ) PMID:21267068
- Mir802 (microRNA 802): (TS23, RNA in situ) PMID:21267068
- Mmd2 (monocyte to macrophage differentiation-associated 2): (TS23, RNA in situ) PMID:21267068
- Mmp17 (matrix metallopeptidase 17): (TS23, RNA in situ) PMID:21267068
- Mycl (Mycl proto-oncogene, bHLH transcription factor): (TS23, RNA in situ) PMID:21267068
- Ncan (neurocan): (TS23, RNA in situ) PMID:21267068
- Neurod4 (neurogenic differentiation 4): (TS23, RNA in situ) PMID:21267068
- Ntng2 (netrin G2): (TS23, RNA in situ) PMID:21267068
- Pax6 (paired box 6): (TS23, RNA in situ) PMID:21267068
- Pkd2l1 (polycystic kidney disease 2-like 1): (TS23, RNA in situ) PMID:21267068
- Pla2g5 (phospholipase A2, group V): (TS23, RNA in situ) PMID:21267068
- Prdm12 (PR domain containing 12): (TS23, RNA in situ) PMID:21267068
- Psma3 (proteasome subunit alpha 3): (TS23, RNA in situ) PMID:21267068
- Rbm46 (RNA binding motif protein 46): (TS23, RNA in situ) PMID:21267068
- Sall1 (spalt like transcription factor 1): (TS23, RNA in situ) PMID:21267068
- Satb2 (special AT-rich sequence binding protein 2): (TS23, RNA in situ) PMID:21267068
- Slc35f1 (solute carrier family 35, member F1): (TS23, RNA in situ) PMID:21267068
- Slc6a11 (solute carrier family 6 (neurotransmitter transporter, GABA), member 11): (TS23, RNA in situ) PMID:21267068
- Vsx2 (visual system homeobox 2): (TS24, RNA in situ) PMID:7914735
- Zbtb16 (zinc finger and BTB domain containing 16): (TS24, RNA in situ) PMID:7623123
